Gene set: 19336569-SuppTable3
Species: Homo sapiens
Database: Harmonizome dataset GeneSigDB Published Gene Signatures
Study: PMID:19336569
Link: http://genesigdb.org/genesigdb/signaturedetail.jsp?signatureId=19336569-SuppTable3
Set type: PubMedID
Association: gene-PubMedID associations by PubMedID of publication reporting gene signature
Measurement: association by data aggregation

Genes (77):
- ACOT4 (acyl-CoA thioesterase 4)
- ACTR10 (actin related protein 10)
- ADAMTS1 (ADAM metallopeptidase with thrombospondin type 1 motif 1)
- ANXA4 (annexin A4)
- APOL4 (apolipoprotein L4)
- ARF1 (ARF GTPase 1)
- ARF4 (ARF GTPase 4)
- ARL6IP1 (ARL6 interacting reticulophagy regulator 1)
- ASF1A (anti-silencing function 1A histone chaperone)
- ATP5F1E (ATP synthase F1 subunit epsilon)
- ATP6V1G1 (ATPase H+ transporting V1 subunit G1)
- BCLAF1 (BCL2 associated transcription factor 1)
- BSDC1 (BSD domain containing 1)
- CD59 (CD59 molecule (CD59 blood group))
- CDK5RAP1 (CDK5RAP1 mitochondrial tRNA methylthiotransferase)
- COX5B (cytochrome c oxidase subunit 5B)
- CSTF1 (cleavage stimulation factor subunit 1)
- DPY19L4 (dpy-19 like 4)
- DUT (deoxyuridine triphosphatase)
- EIF4E2 (eukaryotic translation initiation factor 4E family member 2)
- EIF5B (eukaryotic translation initiation factor 5B)
- ELOC (elongin C)
- FAM168B (family with sequence similarity 168 member B)
- FBXO31 (F-box protein 31)
- FOXO3 (forkhead box O3)
- GALNT5 (polypeptide N-acetylgalactosaminyltransferase 5)
- HDAC1 (histone deacetylase 1)
- HDAC2 (histone deacetylase 2)
- HEATR6 (HEAT repeat containing 6)
- KAT14 (lysine acetyltransferase 14)
- MED23 (mediator complex subunit 23)
- MEF2C (myocyte enhancer factor 2C)
- METTL5 (methyltransferase 5, N6-adenosine)
- MME (membrane metalloendopeptidase)
- MOV10 (Mov10 RNA helicase)
- MRPS21 (mitochondrial ribosomal protein S21)
- MTERF3 (mitochondrial transcription termination factor 3)
- NACA (nascent polypeptide associated complex subunit alpha)
- NADK2 (NAD kinase 2, mitochondrial)
- NANP (N-acetylneuraminic acid phosphatase)
- NFKBIA (NFKB inhibitor alpha)
- NME2 (NME/NM23 nucleoside diphosphate kinase 2)
- NPC2 (NPC intracellular cholesterol transporter 2)
- POLR2E (RNA polymerase II, I and III subunit E)
- POLR2K (RNA polymerase II, I and III subunit K)
- PPM1D (protein phosphatase, Mg2+/Mn2+ dependent 1D)
- PPP1R3D (protein phosphatase 1 regulatory subunit 3D)
- PREP (prolyl endopeptidase)
- PSMA6 (proteasome 20S subunit alpha 6)
- PTH (parathyroid hormone)
- RAB7A (RAB7A, member RAS oncogene family)
- RAD54B (RAD54 homolog B)
- RAE1 (ribonucleic acid export 1)
- REV3L (REV3 like, DNA directed polymerase zeta catalytic subunit)
- RPL30 (ribosomal protein L30)
- RPLP0 (ribosomal protein lateral stalk subunit P0)
- RPS6KB1 (ribosomal protein S6 kinase B1)
- RTF2 (replication termination factor 2)
- SEC22A (SEC22 homolog A, vesicle trafficking protein)
- SEC61G (SEC61 translocon subunit gamma)
- SLC35B1 (solute carrier family 35 member B1)
- SLCO3A1 (solute carrier organic anion transporter family member 3A1)
- SMC4 (structural maintenance of chromosomes 4)
- SPTLC2 (serine palmitoyltransferase long chain base subunit 2)
- SUSD6 (sushi domain containing 6)
- TBC1D15 (TBC1 domain family member 15)
- TCP10L (t-complex 10 like)
- TERF1 (telomeric repeat binding factor 1)
- TF (transferrin)
- TSPYL1 (TSPY like 1)
- TSPYL4 (TSPY like 4)
- TTN (titin)
- VDAC3 (voltage dependent anion channel 3)
- VMP1 (vacuole membrane protein 1)
- WDR41 (WD repeat domain 41)
- YTHDF3 (YTH N6-methyladenosine RNA binding protein F3)
- ZNF24 (zinc finger protein 24)
